# Notch-HLH transcription pathway

Organism: Homo sapiens
Source: miEAA, miRPathDB Reactome mature

microRNAs (11):
- hsa-miR-140-5p
- hsa-miR-181a-5p
- hsa-miR-206
- hsa-miR-34a-3p
- hsa-miR-4274
- hsa-miR-499a-3p
- hsa-miR-499b-3p
- hsa-miR-543
- hsa-miR-675-5p
- hsa-miR-9-3p
- hsa-miR-92a-3p
